Organism: Aspergillus nidulans FGSC A4
Source: Gene Ontology annotations
Aspect: biological process
Evidence codes: IBA biological aspect of ancestor

Genes annotated directly (2):
- ANIA_01825 (NAD(P)/FAD-dependent oxidoreductase): involved in, IBA
- ANIA_08346 (uncharacterized protein): involved in, IBA

GO term: sulfide oxidation
The chemical reactions and pathways resulting in the conversion of sufide to sulfite or sulfate.
Identifier: GO:0019418
Synonyms: hydrogen sulfide catabolic process; sulphide oxidation
Parent terms: is a sulfur compound metabolic process
